Organism: Homo sapiens
Source: DSigDB
Evidence: text mining of abstracts

Genes named with it (8):
- ABCA1 (ATP binding cassette subfamily A member 1): PMID 23776070, 24830780, 21857081, 24932975, 24651121, 23907072
- AQP7 (aquaporin 7): PMID 23042941, 23042941, 19840149, 19840149, 22316404, 22316404
- CDT1 (chromatin licensing and DNA replication factor 1): PMID 19499569, 19499569, 20645919, 20645919, 20645919, 20645919
- GCG (glucagon): PMID 22871340, 22871340, 22638549, 22638549, 22495587, 22495587
- HERC2 (HECT and RLD domain containing E3 ubiquitin protein ligase 2): PMID 22226978, 22226978, 21334054, 20570749, 22365203, 25101238
- INS (insulin): PMID 20303969, 24065199, 22316404, 20713144, 23140342, 25101238
- SLC2A2 (solute carrier family 2 member 2): PMID 20303969, 22226978, 20145981, 20739033, 21697425, 23423722
- SLC5A1 (solute carrier family 5 member 1): PMID 20739033, 20399853, 23423722, 22159082, 25056286, 22173993

Compound: phloretin
